muscle cell fate commitment
Homo sapiens, Gene Ontology annotations

The process in which the cellular identity of muscle cells is acquired and determined.

Identifier: GO:0042693
Parent terms: is a cell fate commitment; part of muscle cell differentiation
Child terms with annotated genes: muscle cell fate determination (2); muscle cell fate specification (1); cardiac muscle cell fate commitment (6)
Aspect: biological process
Evidence codes: ISS sequence or structural similarity

Genes annotated directly: involved in, ISS (5):
- MYF5 (myogenic factor 5)
- MYF6 (myogenic factor 6)
- MYOD1 (myogenic differentiation 1)
- MYOG (myogenin)
- TBX1 (T-box transcription factor 1)

Further genes annotated to more specific terms (9):
- ACVR1 (activin A receptor type 1)
- MEF2C (myocyte enhancer factor 2C)
- MIR19B1 (microRNA 19b-1)
- MYL2 (myosin light chain 2)
- TBX18 (T-box transcription factor 18)
- TBX2 (T-box transcription factor 2)
- TBX5 (T-box transcription factor 5)
- WNT3A (Wnt family member 3A)
- WT1 (WT1 transcription factor)
